autosomal recessive intellectual developmental disorder 69
Danio rerio, Alliance of Genome Resources disease annotations

An autosomal recessive intellectual developmental disorder that has material basis in homozygous mutation in the ZBTB11 gene on chromosome 3q12.

Identifier: DOID:0081230
Synonyms: mental retardation, autosomal recessive 69; MRT69; NEDMCB; neurodevelopmental disorder with progressive movement abnormalities, cognitive decline, and brain abnormalities; ZBTB11-RELATED CONDITION
Parent terms: is a autosomal recessive intellectual developmental disorder
Evidence codes: IEA electronic annotation

Associated genes (1):
- zbtb11 (zinc finger and BTB domain containing 11): implicated via orthology, IEA based on ZBTB11 (Hsa)
